Dysostoses
Homo sapiens, Harmonizome dataset DisGeNET Gene-Disease Associations

Link: https://www.disgenet.org/browser/0/1/0/C0013393
Set type: disease
Association: gene-disease associations curated from genetic association studies
Measurement: genetic association by data aggregation from genome-wide association and other genetic association studies

Genes (16):
- ACTB (actin beta)
- ALX3 (ALX homeobox 3)
- BGLAP (bone gamma-carboxyglutamate protein)
- DLL3 (delta like canonical Notch ligand 3)
- EFTUD2 (elongation factor Tu GTP binding domain containing 2)
- EVC (EvC ciliary complex subunit 1)
- EVC2 (EvC ciliary complex subunit 2)
- FGFR2 (fibroblast growth factor receptor 2)
- GLB1 (galactosidase beta 1)
- HES7 (hes family bHLH transcription factor 7)
- KIF3A (kinesin family member 3A)
- LFNG (LFNG O-fucosylpeptide 3-beta-N-acetylglucosaminyltransferase)
- MESP2 (mesoderm posterior bHLH transcription factor 2)
- OTX2 (orthodenticle homeobox 2)
- PDE4D (phosphodiesterase 4D)
- SF3B4 (splicing factor 3b subunit 4)
